Organism: Caenorhabditis elegans
Source: Alliance of Genome Resources curated wild-type expression

Genes expressed here (2):
- elt-6 (Transcription factor elt-6): (Nematoda Life Stage, in situ reporter) PMID:11532911
- egl-18 (Putative transcription factor egl-18): (Nematoda Life Stage, in situ reporter) PMID:11532911

Structure: ABarapaapap
embryonic cell
Identifier: WBbt:0006589
Parent terms: is a apoptotic cell; is a embryonic cell
